Disease: Congenital hernia of foramen of Morgagni
Species: Homo sapiens
Database: DisGeNET, curated associations
UMLS: C0265699
Class: Congenital Abnormality

Associated genes (19):
- RHOA (ras homolog family member A): score 0.30; CTD; 1 papers
- CCN2 (cellular communication network factor 2): score 0.30; CTD; 2 papers
- DES (desmin): score 0.30; CTD; 1 papers
- EPO (erythropoietin): score 0.30; CTD; 1 papers
- FOXF1 (forkhead box F1): score 0.30; CTD; 1 papers
- FOXC2 (forkhead box C2): score 0.30; CTD; 1 papers
- GATA4 (GATA binding protein 4): score 0.30; CTD; 1 papers
- IGF1R (insulin like growth factor 1 receptor): score 0.30; CTD; 2 papers
- IGF2R (insulin like growth factor 2 receptor): score 0.30; CTD; 2 papers
- INSR (insulin receptor): score 0.30; CTD; 1 papers
- MYOD1 (myogenic differentiation 1): score 0.30; CTD; 1 papers
- PIM1 (Pim-1 proto-oncogene, serine/threonine kinase): score 0.30; CTD; 1 papers
- CCL2 (C-C motif chemokine ligand 2): score 0.30; CTD; 1 papers
- STAT3 (signal transducer and activator of transcription 3): score 0.30; CTD; 1 papers
- WNT11 (Wnt family member 11): score 0.30; CTD; 1 papers
- WT1 (WT1 transcription factor): score 0.30; CTD; 1 papers
- FGFRL1 (fibroblast growth factor receptor like 1): score 0.30; CTD; 1 papers
- KCNQ5 (potassium voltage-gated channel subfamily Q member 5): score 0.30; CTD; 1 papers
- FREM1 (FRAS1 related extracellular matrix 1): score 0.30; CTD; 2 papers
